Organism: Homo sapiens
Source: Probes & Drugs

Targets (6):
- TSHR (thyroid stimulating hormone receptor): biochemical pActivity 5.2
- MAPT (microtubule associated protein tau): biochemical pActivity 6.6
- NPSR1 (neuropeptide S receptor 1): biochemical pActivity 4.9
- MEN1 (menin 1): biochemical pActivity 4.4
- GAA (alpha glucosidase): biochemical pActivity 5.3
- KMT2A (lysine methyltransferase 2A): biochemical pActivity 4.4

Compound: WAY-322838
